GO term: four-way junction DNA binding
Species: Schizosaccharomyces pombe
Database: Gene Ontology annotations
Description: Binding to a DNA segment containing four-way junctions, also known as Holliday junctions, a structure where two DNA double strands are held together by reciprocal exchange of two of the four strands, one strand each from the two original helices.
Identifier: GO:0000400
Synonyms: Holliday junction binding
Parent terms: is a DNA secondary structure binding
Child terms with annotated genes: crossed form four-way junction DNA binding (1)
Aspect: molecular function
Evidence codes: IBA biological aspect of ancestor; IDA direct assay; ISO sequence orthology

Genes annotated directly (6):
- cce1 (cruciform cutting endonuclease Cce1): enables, IDA PMID:11726496; IDA PMID:9343409; IDA PMID:9857040
- fml1 (ATP-dependent 3' to 5' DNA helicase): enables, IDA PMID:22723423; IBA
- fml2 (ATP-dependent 3'-5'-directionality DNA helicase fml2): enables, IBA
- msh2 (DNA mismatch repair protein): enables, ISO
- rad55 (DNA recombination mediator, RecA family ATPase Rad55/Rhp55): contributes to, IBA
- rmi1 (RecQ mediated genome instability protein Rmi1): enables, ISO
